# regulation of raffinose metabolic process

Organism: Arabidopsis thaliana
Source: Gene Ontology annotations
Aspect: biological process
Evidence codes: IMP mutant phenotype

Any process that modulates the frequency, rate or extent of the chemical reactions and pathways involving raffinose.

Genes annotated directly (1):
- MYB41 (myb domain protein 41): acts upstream of or within, IMP PMID:19211694

Further genes annotated to more specific terms (1):
LST8-1

Identifier: GO:0080091
Parent terms: is a regulation of carbohydrate metabolic process
Regulates: regulates raffinose metabolic process
Child terms with annotated genes: regulation of raffinose biosynthetic process (1)
